scape
Homo sapiens, Harmonizome dataset TISSUES Text-mining Tissue Protein Expression Evidence Scores

A peduncle arising at or beneath the surface of the ground in an acaulescent plant (as the tulip); broadly: a flower stalk. (BRENDA Tissue and Enzyme Source Ontology, BTO_0001217)

Set type: tissue
Association: protein-tissue associations from automated text-mining of biomedical literature
Measurement: association by text-mining

Genes (10):
NAA15, SHKBP1, PRSS21, STS, FBL, FBLL1, ALK, ALPP, SYP, ACHE
